# negative regulation of smoothened signaling pathway involved in dorsal/ventral neural tube patterning

Organism: Xenopus tropicalis
Source: Gene Ontology annotations
Aspect: biological process
Evidence codes: ISS sequence or structural similarity

Any process that stops, prevents or reduces the frequency, rate or extent of smoothened signaling pathway involved in dorsal/ventral neural tube patterning.

Genes annotated directly (1):
- gpr161 (G protein-coupled receptor 161): acts upstream of or within, ISS

Identifier: GO:1901621
Synonyms: down regulation of hedgehog signaling pathway involved in dorsal/ventral neural tube patterning; down regulation of hh signaling pathway involved in dorsal/ventral neural tube patterning; down regulation of smoothened signaling pathway involved in dorsal/ventral neural tube patterning; down regulation of smoothened signalling pathway involved in dorsal/ventral neural tube patterning; down-regulation of hedgehog signaling pathway involved in dorsal/ventral neural tube patterning; down-regulation of hh signaling pathway involved in dorsal/ventral neural tube patterning
Parent terms: is a negative regulation of smoothened signaling pathway; is a regulation of smoothened signaling pathway involved in dorsal/ventral neural tube patterning
Regulates: negatively regulates smoothened signaling pathway involved in dorsal/ventral neural tube patterning
